# DNA metabolic process

Organism: Drosophila melanogaster
Source: Gene Ontology annotations
Aspect: biological process
Further genes annotated only to more specific terms: 303
Evidence codes: IEA electronic annotation

Any cellular metabolic process involving deoxyribonucleic acid. This is one of the two main types of nucleic acid, consisting of a long, unbranched macromolecule formed from one, or more commonly, two, strands of linked deoxyribonucleotides.

Genes annotated directly: involved in, IEA (8):
- Hus1-like (Hus1-like)
- Top2 (Topoisomerase 2)
- Dna2 (DNA replication helicase/nuclease 2)
- mus312 (mutagen-sensitive 312)
- DNaseII (Deoxyribonuclease II)
- mei-W68 (meiotic W68)
- Top3alpha (Topoisomerase 3alpha)
- spn-A (spindle A)

Identifier: GO:0006259
Synonyms: cellular DNA metabolism; DNA metabolism
Parent terms: is a nucleic acid metabolic process
Child terms with annotated genes: telomere maintenance (31); DNA double-strand break processing (12); DNA strand displacement (1); formation of extrachromosomal circular DNA (1); DNA replication (114); DNA topological change (8); DNA replication initiation (27); DNA replication termination (1); DNA repair (183); base-excision repair, AP site formation (3); base-excision repair, gap-filling (2); nucleotide-excision repair, DNA gap filling (3); DNA damage tolerance (16); DNA modification (1); DNA catabolic process (22); DNA recombination (101); DNA strand elongation (24); heteroduplex formation (1); mitochondrial DNA metabolic process (8); DNA replication, Okazaki fragment processing (2); meiotic DNA double-strand break formation (4); DNA strand invasion (4); DNA protection (1); maintenance of DNA repeat elements (3); DNA-templated DNA replication maintenance of fidelity (22); resolution of DNA recombination intermediates (1); DNA biosynthetic process (53)
